# deirid sensillum morphology variant WBPhenotype:0001535

Organism: Caenorhabditis elegans
Source: WormEnrichr library Phenotypes WormBase 2018
Set type: genes associated with a phenotype

Genes (13):
che-14, daf-10, mec-8, che-3, ash-2, che-11, cat-6, che-13, osm-5, ztf-6, F23H11.5, osm-1, osm-6
